microRNA set: negative regulation of forebrain neuron differentiation (GO:2000978)
Species: Mus musculus
Database: miEAA, GO Annotations indirect mature

microRNAs (15):
mmu-miR-122-5p, mmu-miR-146a-5p, mmu-miR-1904, mmu-miR-1a-3p, mmu-miR-219a-5p, mmu-miR-23b-3p, mmu-miR-466b-5p, mmu-miR-466c-5p, mmu-miR-466o-5p, mmu-miR-511-3p, mmu-miR-544-3p, mmu-miR-568, mmu-miR-7b-5p, mmu-miR-876-5p, mmu-miR-9-5p
